cochlear disease
Rattus norvegicus, Rat Genome Database disease ontology annotations

Pathological processes of the snail-like structure (COCHLEA) of the inner ear (LABYRINTH) which can involve its nervous tissue, blood vessels, or fluid (ENDOLYMPH).

Identifier: DOID:5463
Synonyms: cochlear diseases
Parent terms: is a inner ear disease
Child terms with annotated genes: Mondini Dysplasia (1)
Evidence codes: IEP expression pattern; ISO sequence orthology

Genes annotated directly (7):
- Mpv17 (mitochondrial inner membrane protein MPV17): ISO from CTD PMID:18818194
- Slc17a8 (solute carrier family 17 member 8): IEP PMID:21215254
- Pcdh15 (protocadherin related 15): ISO from CTD PMID:10978835
- Syp (synaptophysin): ISO PMID:12429223
- Tnf (tumor necrosis factor): IEP PMID:29304389
- Il6 (interleukin 6): IEP PMID:29304389
- Il1b (interleukin 1 beta): treatment, IEP PMID:29304389

Further genes annotated to more specific terms (1):
Slc26a4
